Disease: influenza
Species: Xenopus tropicalis
Database: Alliance of Genome Resources disease annotations
Description: A viral infectious disease that results in infection, located in respiratory tract, has material basis in Influenzavirus A (Alphainfluenzavirus), has material basis in Influenzavirus B (Betainfluenzavirus), or has material basis in Influenzavirus C (Gammainfluenzavirus), which are transmitted by droplet spread of oronasal secretions during coughing, sneezing, or talking from an infected person. It is a highly contagious disease that affects birds and mammals and has symptom chills, has symptom fever, has symptom sore throat, has symptom runny nose, has symptom muscle pains, has symptom severe headache, has symptom cough, and has symptom weakness.
Identifier: DOID:8469
Synonyms: flu; grippe; influenza with non-respiratory manifestation; influenza with other manifestations
Parent terms: is a respiratory system disease; is a Orthomyxoviridae Infections
Child terms with annotated genes: swine influenza (2); avian influenza (3)
Evidence codes: IEA electronic annotation

Associated genes (46):
- abo (ABO, alpha 1-3-N-acetylgalactosaminyltransferase and alpha 1-3-galactosyltransferase): implicated via orthology, IEA based on ABO (Hsa)
- abo.2 (ABO, alpha 1-3-N-acetylgalactosaminyltransferase and alpha 1-3-galactosyltransferase gene 2): implicated via orthology, IEA based on ABO (Hsa)
- abo.4 (ABO, alpha 1-3-N-acetylgalactosaminyltransferase and alpha 1-3-galactosyltransferase gene 4): implicated via orthology, IEA based on ABO (Hsa)
- apcs.2 (amyloid P component, serum, gene 2): marker via orthology, IEA based on CRP (Hsa)
- apcs.3 (amyloid P component, serum gene 1): marker via orthology, IEA based on CRP (Hsa)
- cat (catalase, gene 1): implicated via orthology, IEA based on CAT (Hsa)
- cat.2 (catalase, gene 2): implicated via orthology, IEA based on CAT (Hsa)
- cat.3 (catalase, gene 3): implicated via orthology, IEA based on CAT (Hsa)
- ccr2 (chemokine (C-C motif) receptor 2): implicated via orthology, IEA based on CCR5 (Hsa)
- cd274 (CD274 molecule): marker via orthology, IEA based on CD274 (Hsa)
- clec4ml (C-type lectin domain family 4 member M like): marker via orthology, IEA based on CD209 (Hsa)
- crp.1 (C-reactive protein, pentraxin-related, gene 1): marker via orthology, IEA based on CRP (Hsa)
- crp.2 (C-reactive protein, pentraxin-related, gene 2): marker via orthology, IEA based on CRP (Hsa)
- duox1 (dual oxidase 1): marker via orthology, IEA based on DUOX1 (Hsa)
- hbe1 (hemoglobin subunit epsilon 1): implicated via orthology, IEA based on HBB (Hsa)
- hbe1.2 (hemoglobin subunit epsilon gene 2): implicated via orthology, IEA based on HBB (Hsa)
- hbg2 (hemoglobin subunit gamma 2): implicated via orthology, IEA based on HBB (Hsa)
- ifitm1 (interferon induced transmembrane protein 1): implicated via orthology, IEA based on IFITM3 (Hsa)
- ifitm3 (interferon induced transmembrane protein 3): implicated via orthology, IEA based on IFITM3 (Hsa)
- LOC100485927 (toll-like receptor 2 type-2): marker via orthology, IEA based on TLR2 (Hsa)
- LOC100486048 (interferon-induced transmembrane protein 1): implicated via orthology, IEA based on IFITM3 (Hsa)
- LOC100486484 (dispanin subfamily A member 2b): implicated via orthology, IEA based on IFITM3 (Hsa)
- LOC100488106 (peptidyl-prolyl cis-trans isomerase): implicated via orthology, IEA based on PPIA (Hsa)
- LOC100491571 (histo-blood group ABO system transferase): implicated via orthology, IEA based on ABO (Hsa)
- LOC100491742 (histo-blood group ABO system transferase): implicated via orthology, IEA based on ABO (Hsa)
- LOC100491908 (histo-blood group ABO system transferase): implicated via orthology, IEA based on ABO (Hsa)
- LOC100492907 (histo-blood group ABO system transferase): implicated via orthology, IEA based on ABO (Hsa)
- LOC100496055 (pulmonary surfactant-associated protein D): implicated via orthology, IEA based on Sftpd (Rno)
- LOC101734865 (histo-blood group ABO system transferase): implicated via orthology, IEA based on ABO (Hsa)
- LOC101735171 (hemoglobin subunit beta-2): implicated via orthology, IEA based on HBB (Hsa)
- LOC116406760 (histo-blood group ABO system transferase-like): implicated via orthology, IEA based on ABO (Hsa)
- LOC116410311 (dispanin subfamily A member 2b-like): implicated via orthology, IEA based on IFITM3 (Hsa)
- LOC116410319 (dispanin subfamily A member 2b-like): implicated via orthology, IEA based on IFITM3 (Hsa)
- mhc1-uaa (major histocompatibility complex, class I, UA alpha chain): marker via orthology, IEA based on HLA-G (Hsa)
- mhc1-uca (major histocompatibility complex, class 1, UC alpha chain): marker via orthology, IEA based on HLA-G (Hsa)
- mhc2-dab (major histocompatibility complex, class II, DA beta): implicated via orthology, IEA based on HLA-DRB1 (Hsa)
- mx1 (MX dynamin-like GTPase 1): implicated via orthology, IEA based on MX1 (Hsa)
- ppia (peptidylprolyl isomerase A (cyclophilin A)): implicated via orthology, IEA based on PPIA (Hsa)
- tlr2 (toll like receptor 2): marker via orthology, IEA based on TLR2 (Hsa)
- tnf (tumor necrosis factor): marker via orthology, IEA based on TNF (Hsa)
- tnfrsf1a (TNF receptor superfamily member 1A): marker via orthology, IEA based on TNFRSF1A (Hsa)
- XB5745823 (uncharacterized XB5745823): implicated via orthology, IEA based on HBB (Hsa)
- XB5952892 (uncharacterized XB5952892): implicated via orthology, IEA based on Sftpd (Rno)
- XB990428 (provisional ortholog of interferon induced transmembrane protein 3): implicated via orthology, IEA based on IFITM3 (Hsa)
- xilr1 (Ig-like receptor 1): implicated via orthology, IEA based on KIR3DS1 (Hsa)
- xilr2 (Ig-like receptor 2): implicated via orthology, IEA based on KIR3DS1 (Hsa)

Further genes annotated to more specific terms (4):
- ace2 (angiotensin converting enzyme 2)
- pik3cg (phosphatidylinositol-4,5-bisphosphate 3-kinase catalytic subunit gamma)
- aicda (activation-induced cytidine deaminase)
- ptgs2 (prostaglandin-endoperoxide synthase 2)
